Gene set: PMC9113984-41598 2022 12178 MOESM5 ESM.xlsx-2021 11 29 GO MF Cats Up 24h-Unnamed 10
Species: Homo sapiens
Database: Enrichr library Rummagene signatures
Study: PMC9113984
Set type: gene sets mined from supplementary tables of open-access papers
Resource: https://rummagene.com/

Labelled up (42):
- H4C14 (H4 clustered histone 14)
- TEAD3 (TEA domain transcription factor 3)
- H4C15 (H4 clustered histone 15)
- CXCL1 (C-X-C motif chemokine ligand 1)
- MSH5 (mutS homolog 5)
- CCL1 (C-C motif chemokine ligand 1)
- TERT (telomerase reverse transcriptase)
- H4C11 (H4 clustered histone 11)
- H4C5 (H4 clustered histone 5)
- H2AC8 (H2A clustered histone 8)
- H4C16 (H4 histone 16)
- SNAPC4 (small nuclear RNA activating complex polypeptide 4)
- H4C8 (H4 clustered histone 8)
- H2BC13 (H2B clustered histone 13)
- GDF1 (growth differentiation factor 1)
- KCNG1 (potassium voltage-gated channel modifier subfamily G member 1)
- H4C4 (H4 clustered histone 4)
- H4C6 (H4 clustered histone 6)
- CATSPER4 (cation channel sperm associated 4)
- VWF (von Willebrand factor)
- DNMT3B (DNA methyltransferase 3 beta)
- H2AC4 (H2A clustered histone 4)
- PROX2 (prospero homeobox 2)
- CACNA1S (calcium voltage-gated channel subunit alpha1 S)
- H4C12 (H4 clustered histone 12)
- CXCL6 (C-X-C motif chemokine ligand 6)
- H2AC21 (H2A clustered histone 21)
- H4C3 (H4 clustered histone 3)
- CXCL5 (C-X-C motif chemokine ligand 5)
- H4C9 (H4 clustered histone 9)
- H4C13 (H4 clustered histone 13)
- KCNC3 (potassium voltage-gated channel subfamily C member 3)
- F11R (F11 receptor)
- H2AC25 (H2A clustered histone 25)
- H4C1 (H4 clustered histone 1)
- H2BC26 (H2B clustered histone 26)
- H2BC18 (H2B clustered histone 18)
- BSX (brain specific homeobox)
- CXCL3 (C-X-C motif chemokine ligand 3)
- H1-4 (H1.4 linker histone, cluster member)
- H4C2 (H4 clustered histone 2)
- CXCL2 (C-X-C motif chemokine ligand 2)
